Organism: Homo sapiens
Source: Enrichr library Rare Diseases AutoRIF ARCHS4 Predictions
Set type: genes associated with a disease
Resource: https://amp.pharm.mssm.edu/geneshot/

Genes (200):
IFI30, KCNQ1, IRF5, ARAP1, MAN2B1, NFKB1, CLCN7, ZYX, CAPZB, GPR84, RNF19B, SIGLEC9, BCL3, PSAP, ACSL1, EML3, PML, ARSA, PACSIN2, TGOLN2, STK40, CTSZ, PPP1R12C, PLAUR, RXRA,
CCR5, ACP2, IGF2R, GAA, CCR1, CEBPB, DNM2, CH507-9B2.1, CTSH, UNC93B1, PIK3R5, NCF2, RHOG, RELB, HELZ2, TNIP1, H6PD, USF2, FTL, TFEB, MAP2K3, ARHGEF11, GRN, CD4, EFHD2,
STXBP2, SRC, TBC1D2B, CD40, IL13RA1, GAK, CHST15, GNAI2, ZC3H12A, CREG1, CYP27A1, SLC2A6, SLC15A3, C1QC, MMP19, ZNF710, MSC, APH1A, SBNO2, IFNGR2, GNS, ISY1-RAB43, KHNYN, CYBA, LILRB3,
TYMP, TRIP10, FLVCR2, HLA-A, ABCD1, GRAMD1A, OGFR, PFKFB3, PARP10, CHPF2, ELL, SPHK1, RAB5C, LAMP1, CD68, FURIN, STAB1, TGFB1, LILRB4, SDF4, PLEKHM2, ELF4, RAPGEF1, MOGS, DHX58,
SLC66A2, TNFAIP2, OSCAR, TCIRG1, FOSL2, RPS6KA1, UPF1, IL4R, METRNL, SLC38A10, TNFRSF1A, TLR2, CHMP4B, CSF1R, TNFRSF14, TYK2, LITAF, TPCN1, SH3BP1, LILRB2, EHD1, ARHGAP31, TAP1, ANAPC2, SLC43A2,
SEPTIN9, ADORA2A, NINJ1, LAPTM5, LRP10, KLF13, MGAT1, AP5B1, PLXND1, TRAF1, ARHGEF2, RIPK1, WDR1, LRP1, VASP, NADK, NFKBIE, MAP3K11, WDR81, C1QA, STAT6, SECTM1, HCK, MAPKAPK2, AP5Z1,
NFKB2, NUCB1, PPARD, ITGAX, EHBP1L1, CD14, PILRA, AMPD3, SUN2, TNFRSF1B, LGALS9, TOM1, GRINA, MOB3C, PLEKHO2, CTSB, CTDSP1, FBRS, ZDHHC5, TFE3, RAB35, MVP, SIRPA, C2, FCGRT,
CTSD, DRAM1, SQOR, NPL, TLN1, ICAM1, TRIM25, SPI1, SPSB1, EMILIN2, RAB7B, TMBIM1, ANXA11, ZNF865, TICAM1, NAGLU, ENG, SOCS3, MYO9B, TMEM127, PNPLA6, PIM3, PRKCD, PPP1R18, SIGLEC1

Set: Retroperitoneal fibrosis
